# protein-lysine 6-oxidase activity

Organism: Macaca mulatta
Source: Gene Ontology annotations
Aspect: molecular function
Evidence codes: IBA biological aspect of ancestor; IEA electronic annotation

Catalysis of the reaction: L-lysyl-[protein] + O2 + H2O = (S)-2-amino-6-oxohexanoyl-[protein] + H2O2 + NH4+.

Genes annotated directly: enables, IBA; IEA (5):
- LOXL2 (lysyl oxidase like 2)
- LOXL3 (lysyl oxidase like 3)
- LOXL4 (lysyl oxidase like 4)
- LOX (lysyl oxidase)
- LOXL1 (lysyl oxidase like 1)

Identifier: GO:0004720
Parent terms: is a oxidoreductase activity, acting on the CH-NH2 group of donors, oxygen as acceptor; is a catalytic activity, acting on a protein
